# TG(20:1(11Z)/20:2n6/22:5(7Z,10Z,13Z,16Z,19Z))

Organism: Homo sapiens
Source: Harmonizome dataset HMDB Metabolites of Enzymes
Set type: metabolite
Association: protein-metabolite associations by manual literature curation
Measurement: association by literature curation

Genes (34):
- APOA1 (apolipoprotein A1)
- APOA4 (apolipoprotein A4)
- APOA5 (apolipoprotein A5)
- APOB (apolipoprotein B)
- APOC3 (apolipoprotein C3)
- APOE (apolipoprotein E)
- CD36 (CD36 molecule (CD36 blood group))
- CEL (carboxyl ester lipase)
- CES1 (carboxylesterase 1)
- CETP (cholesteryl ester transfer protein)
- CPT1A (carnitine palmitoyltransferase 1A)
- CPT1B (carnitine palmitoyltransferase 1B)
- CPT2 (carnitine palmitoyltransferase 2)
- DGAT1 (diacylglycerol O-acyltransferase 1)
- DGAT2 (diacylglycerol O-acyltransferase 2)
- LIPA (lipase A, lysosomal acid type)
- LIPC (lipase C, hepatic type)
- LIPE (lipase E, hormone sensitive type)
- LIPF (lipase F, gastric type)
- LIPG (lipase G, endothelial type)
- LPL (lipoprotein lipase)
- MGLL (monoglyceride lipase)
- MOGAT1 (monoacylglycerol O-acyltransferase 1)
- MOGAT2 (monoacylglycerol O-acyltransferase 2)
- MOGAT3 (monoacylglycerol O-acyltransferase 3)
- MTTP (microsomal triglyceride transfer protein)
- P4HB (prolyl 4-hydroxylase subunit beta)
- PLB1 (phospholipase B1)
- PNLIP (pancreatic lipase)
- PNLIPRP1 (pancreatic lipase related protein 1)
- PNLIPRP2 (pancreatic lipase related protein 2 (gene/pseudogene))
- PNPLA3 (patatin like domain 3, 1-acylglycerol-3-phosphate O-acyltransferase)
- PNPLA4 (patatin like domain 4, phospholipase and triacylglycerol lipase)
- SLC27A1 (solute carrier family 27 member 1)

Link: http://www.hmdb.ca/metabolites/HMDB50639
